astrocyte end-foot
Bos taurus, Gene Ontology annotations

Terminal process of astrocyte abutting non-neuronal surfaces in the brain.

Identifier: GO:0097450
Synonyms: astrocyte endfoot
Parent terms: is a astrocyte projection
Child terms with annotated genes: glial limiting end-foot (1)
Aspect: cellular component
Evidence codes: IEA electronic annotation; ISS sequence or structural similarity

Genes annotated directly (3):
- AQP4 (aquaporin 4): located in, ISS
- CLCN2 (chloride voltage-gated channel 2): located in, IEA
- MLC1 (modulator of VRAC current 1): located in, IEA

Further genes annotated to more specific terms (1):
ADGRG1
